Gene set: integral component of mitochondrial outer membrane
Species: Homo sapiens
Database: Harmonizome dataset GO Cellular Component Annotations 2015
Description: The component of the mitochondrial outer membrane consisting of the gene products that have some part that penetrates at least one leaflet of the membrane bilayer. This component includes gene products that are buried in the bilayer with no exposure outside the bilayer. (Gene Ontology, GO_0031307)
Link: http://amigo.geneontology.org/amigo/term/GO:0031307
Set type: cellular component

Genes (17):
- ABCB6 (ATP binding cassette subfamily B member 6 (LAN blood group))
- ARMCX3 (armadillo repeat containing X-linked 3)
- BAK1 (BCL2 antagonist/killer 1)
- BNIP3 (BCL2 interacting protein 3)
- CPT1A (carnitine palmitoyltransferase 1A)
- DMPK (DM1 protein kinase)
- FIS1 (fission, mitochondrial 1)
- FUNDC1 (FUN14 domain containing 1)
- FUNDC2 (FUN14 domain containing 2)
- GDAP1 (ganglioside induced differentiation associated protein 1)
- MGARP (mitochondria localized glutamic acid rich protein)
- MUL1 (mitochondrial E3 ubiquitin protein ligase 1)
- PINK1 (PTEN induced kinase 1)
- RHOT1 (ras homolog family member T1)
- RHOT2 (ras homolog family member T2)
- SYNJ2BP (synaptojanin 2 binding protein)
- TOMM40 (translocase of outer mitochondrial membrane 40)
